Organism: Homo sapiens
Source: miEAA, miRTarBase mature

microRNAs (1):
hsa-miR-342-5p

microRNA set: UCP3
